Curated Gene Ontology annotations of one organism
Evidence codes: IDA direct assay

xenobiotic catabolic process (biological process, GO:0042178)
- P84812 (Monoalkyl phthalate esterase): involved in, IDA PMID:15713880

Organism: Micrococcus sp.
